regulation of cellular protein localization (GO:1903827)
Caenorhabditis elegans, WormEnrichr library GO Biological Process GeneRIF Predicted zscore

Set type: genes predicted for the term from their co-expression with genes already linked to it

Genes (200):
aat-3, aex-3, afd-1, ajm-1, alg-1, ama-1, apa-2, arrd-4, B0198.3, B0353.1, baz-2, bet-2, bug-1, C06B8.7, C24A8.6, cam-1, cbp-1, cdc-25.2, cdh-1, cdh-3, cdh-4, cfi-1, chd-3, chd-7, clec-78,
cls-3, cnt-2, coh-1, col-99, crb-1, csk-1, cst-2, daf-1, daf-19, daf-3, ddr-1, ddr-2, dep-1, dgn-1, din-1, dip-2, dlg-1, dpy-21, dpy-22, dpy-23, dys-1, ebax-1, efn-4, egl-27, elks-1,
epi-1, F07C6.4, F39C12.1, F46H5.4, F53B3.5, F54C8.6, fln-2, fmi-1, fmil-1, frm-5.1, frm-7, gap-2, gck-4, gei-4, gei-8, gex-2, gogo-1, gpb-1, grdn-1, grk-1, hbl-1, hda-4, hlb-1, hmp-1, hmr-1,
hrpr-1, hst-3.2, igcm-3, jac-1, jmjd-3.1, K09F5.6, K10C3.4, kpc-1, lam-2, ldb-1, let-526, let-711, lgl-1, lin-14, lin-17, lin-59, lrch-1, lrk-1, lron-11, lrp-2, lst-6, mab-20, madd-2, magi-1, max-1,
mep-1, mig-38, miz-1, mrck-1, mtm-3, mtm-5, myrf-2, ncam-1, nlr-1, nsy-1, nurf-1, par-1, pat-3, pis-1, pkn-1, plx-1, plx-2, pqn-15, pqn-41, pqn-65, pqn-87, ptp-1, ptp-3, R04E5.8, R09E10.5,
rbc-1, rbc-2, rga-9, rig-1, rpi-2, rpm-1, sam-10, sax-3, sax-7, scd-1, sdc-3, sdn-1, sea-2, sec-16A.2, set-16, set-19, shn-1, slo-1, sma-1, sma-9, snrp-200, snx-27, sop-2, sor-1, spat-3,
spc-1, src-1, ssl-1, sup-26, sup-37, sur-2, syd-1, syd-2, syg-1, syg-2, ten-1, tln-1, toca-1, toe-4, tol-1, trpp-9, tsct-2, ttyh-1, tub-2, unc-16, unc-26, unc-33, unc-34, unc-40, unc-44,
unc-5, unc-51, unc-53, unc-70, unc-73, unc-84, vab-1, vab-15, vav-1, vps-50, W03G11.4, wdfy-3, wnk-1, Y39G10AR.11, Y43F8C.3, Y50D7A.8, Y54G2A.26, Y64G10A.7, Y75B8A.6, zag-1, zfh-2, zfp-1, ZK287.1, zoo-1, ztf-6
